Phenotype: normal growth on mevastatin
Species: Schizosaccharomyces pombe
Database: PomBase single-locus phenotype annotations
Description: A phenotype in which vegetative cell population growth is normal (i.e. indistinguishable from wild type) in a medium containing mevastatin.
Identifier: FYPO:0000978
Synonyms: normal cell population growth on compactin; normal cell population growth on mevastatin; normal vegetative cell population growth on mevastatin
Parent terms: is a normal vegetative cell population growth

Genes whose perturbation gives this phenotype (1):
- bfr1 (plasma membrane brefeldin A efflux transporter Bfr1): bfr1+ (wild_type, Overexpression, cell growth assay) PMID:7646493
